GO term: NSL complex
Species: Bos taurus
Database: Gene Ontology annotations
Description: A histone acetyltransferase complex that catalyzes the acetylation of a histone H4 lysine residues at several positions. In human, it contains the catalytic subunit MOF, NSL1/KIAA1267, NSL2/KANSL2, NSL3/KANSL3, MCRS1, PHF20, OGT1, WDR5 and HCF1.
Identifier: GO:0044545
Synonyms: non-specific lethal complex
Parent terms: is a H4 histone acetyltransferase complex
Aspect: cellular component
Evidence codes: IBA biological aspect of ancestor; IEA electronic annotation

Genes annotated directly (4):
- WDR5 (WD repeat domain 5): part of, IBA
- KAT8 (lysine acetyltransferase 8): part of, IBA; IEA
- KANSL1 (KAT8 regulatory NSL complex subunit 1): part of, IBA
- KANSL2 (KAT8 regulatory NSL complex subunit 2): part of, IBA

Genes annotated directly: part of, IEA (5):
HCFC1, KANSL3, MCRS1, OGT, PHF20
